Organism: Homo sapiens
Source: ChEA3, ENCODE ChIP-seq library
Content: genes bound by the factor in one ENCODE ChIP-seq experiment

Putative targets (946):
A2M ABCB6 ABHD2 ABHD5 ABLIM2 ABTB3 ACAT2 ACD ACP2 ACSL3 ACSL6 ACSS2 ACTA1 ACTL6B ACTN4 ACVR1 ADAT2 ADCYAP1 ADO AFMID AGAP2-AS1 AGO1 AGPAT5 AIMP2 ALB
ALDH3A2 ALK AMBP AMER3 ANK1 ANKHD1 ANKHD1-EIF4EBP3 ANKRD13B ANKRD34C ANKRD37 ANKS3 ANXA5 AP3B2 APLP2 ARL4A ARMC5 ART4 ASB3 ASCL4 ASGR1 ASGR2 ASPHD1 ATP5MF ATP5MF-PTCD1 ATP6V0A1
ATP6V1B2 ATR AZI2 B9D1 BAIAP2 BARHL1 BBC3 BCDIN3D BCL2L2 BCL2L2-PABPN1 BDNF BEGAIN BEX1 BFAR BICDL1 BMF BPIFA4P BRINP1 BRSK2 BSN BSN-DT BSX BUD13 C2CD3 C2CD4A
C3 CA10 CABP1 CACNA1B CACNG2 CACNG3 CADPS CALB1 CALCOCO2 CALM2 CAMK2N2 CAMKV CARMIL3 CARTPT CASD1 CASKIN2 CBLN1 CBLN4 CBX4 CCDC121 CCN2 CCT4 CDC42EP2 CDH2 CDH22
CDK5R1 CDK5RAP1 CDKN2B CEACAM5 CELF3 CELF4 CELF6 CELSR3 CEMIP CENPB CES2 CHAT CHCHD1 CHCHD2 CHCHD4 CHCHD5 CHCHD7 CHGA CHGB CHKA CHMP6 CHPF CHRNA2 CHRNB2 CIAO2A
CIAO2B CISH CITED2 CKMT1A CKMT1B CLASP1 CLDN4 CLEC10A CLVS1 CNGA3 CNKSR3 CNRIP1 CNTNAP2 CNTNAP5 COA4 COG8 COL5A3 COMMD1 COPS2 COX5B CP CPLX1 CPLX2 CPLX3 CPNE4
CPNE9 CPSF1 CRB2 CREG2 CRH CRMP1 CRTC1 CRYBA2 CSKMT CSNK2A1 CTNNA2 CTNNB1 CTXN2 CYB5B CYB5R4 CYP27C1 CYP4F30P CYP4F35P CYP51A1 DAPK3 DBF4B DBT DBX1 DCAF10 DCAF11
DDI1 DDIT4 DDX25 DDX39B DDX55 DDX6 DENND6B DGAT1 DGCR5 DHCR24 DHRS13 DHX57 DIABLO DIRAS1 DISP2 DISP3 DKK1 DKK3 DNAJA3 DNAJC2 DNER DNMT3A DPH2 DPP10 DPY19L4
DPYSL2 DPYSL4 DRD2 DRD3 DUSP19 DUT DYNLL2 DYNLT2B ECE2 ECSIT EEF1G EFNA1 EGR4 EIF5B EIF6 EIPR1 ELAVL2 ELAVL3 ELOVL2 ELP2 EMC9 ENC1 ENOX1 ENTR1 EPC2
EPHA10 ERBB3 ERH ERLEC1 ERRFI1 ETNK1 EXOSC3 F2 F7 FABP1 FAM226A FAM226B FAM24A FAM53C FAM78B FARP2 FASTK FASTKD5 FBLL1 FBXL15 FBXL16 FBXO28 FDFT1 FDPS FDXR
FERD3L FGA FGD2 FGF12 FGF18 FITM2 FOS FOSL2 FOXN4 FSTL4 FSTL5 FTL G3BP1 G6PC3 GABARAPL2 GABBR2 GABRA1 GABRB3 GABRD GABRG2 GAD2 GADD45A GADD45B GALNT9 GANAB
GCM2 GDAP1 GDAP1L1 GDF15 GFI1B GHSR GIN1 GINS1 GINS3 GJA10 GJD2 GLRA1 GLRA2 GLRA3 GLTPD2 GNG4 GNPAT GNPTG GOLGA7B GOT1 GPHRB GPR158 GPR35 GPR6 GPR78
GPRIN1 GPS2 GRIA2 GRID1 GRIN1 GRIN2A GRIN3A GRM1 GRM2 GRM4 GRM5 GSTCD GSX1 GTF2A1 GUCY1A2 H1-4 H2AC19 H2AC8 H2AX H2BC13 H2BC17 H2BC21 H2BC5 H3C14 H3C15
H4C12 H4C15 H4C16 H4C2 H4C4 H4C5 H6PD HAAO HAUS7 HBA2 HBQ1 HCN1 HCN2 HCN3 HDAC3 HDLBP HES1 HES3 HEY1 HFM1 HHATL HHEX HMGCR HMGCS1 HMGN2
HNF1A HNRNPA3 HPCA HPS4 HRH3 HS3ST2 HSD17B7 HSD17B7P2 HTR1A HTR5A IARS1 IDH3B IDI1 IER5L IGHMBP2 IKBKG IL17F ILF3 INA INSM2 INTS12 IPO13 IQSEC3 IRF9 ITPR1
ITPR2 JAK1 JRK KCNB1 KCNC1 KCNC2 KCNH4 KCNH6 KCNH7 KCNH8 KCNJ6 KCNK12 KCNK3 KCNQ1OT1 KCNS2 KIAA0319L KLB KLHL7 KMT2A KPNB1 KRT33A KRT86 L1CAM LAMP5 LBX2
LCAT LDLR LGALS8-AS1 LGR5 LHFPL4 LHFPL5 LHX1 LHX3 LIMD2 LIN28A LINC00485 LIPG LRCH3 LRIT2 LRP11 LRP3 LRRC24 LRRC59 LSS LYSMD1 MADD MAN1A1 MANEAL MAPK11 MAPK7
MAPK8IP1 MAPK8IP2 MAPKAPK3 MARCHF11 MARCHF4 MATCAP1 MBP MCEE MCL1 MCM3AP-AS1 MCU MED23 MEF2A MEFV MEIS3P1 MGAT5B MIR1224 MIR124-2 MIR124-3 MIR1253 MIR1257 MIR1282 MIR132 MIR133B MIR184
MIR212 MIR3615 MIR4449 MIR4523 MIR4672 MIR632 MIR7-3 MIR7-3HG MKRN2 MMP24 MNAT1 MORC3 MORN2 MPHOSPH10 MRPL12 MRPL20 MRPL21 MRPL22 MRPL23-AS1 MRPL35 MRPL44 MRPL45 MRPL45P2 MRPL50 MRPL58
MRPS10 MRPS23 MSMO1 MT1DP MTERF1 MTERF4 MTF2 MTG2 MYADM MYO1A MYO7A NABP2 NAGPA NALF2 NAT8B NAT9 NBAS NCBP2 NCDN NCOA3 NCOR1 NDUFA12 NDUFAF1 NDUFS4 NEAT1
NEFH NEFM NELFA NELFB NENF NEU1 NEURL2 NEUROD4 NFKB2 NHERF1 NHLRC1 NIM1K NIP7 NLRP6 NMBR NME1 NME1-NME2 NMNAT2 NMS NOA1 NOCT NOL3 NOL7 NOP16 NOP58
NPAS4 NPC1L1 NPDC1 NPIPA1 NPM1 NPM2 NPPA NPPB NR6A1 NRBP1 NRDC NRIP1 NRSN1 NRXN1 NSG2 NSRP1 NTPCR NTSR2 NUFIP2 NUP43 NXPH1 NYAP2 OGDHL OLFM3 OLMALINC
ONECUT2 OPA1 OPRM1 OR1E1 OR1E2 OR1I1 OR2Z1 ORM1 ORM2 OSTM1 OTOP3 OTUD7B P2RX5 P2RX5-TAX1BP3 PAQR4 PARD6A PARG PAXBP1-AS1 PCDH8 PCDHA11 PCDHA12 PCDHA13 PCDHA2 PCDHA5 PCDHA8
PCDHGA4 PCF11 PCID2 PCK2 PCLO PCSK1 PCSK1N PCSK2 PCSK9 PDE2A PDE6D PDIA3 PDIA5 PDZD8 PECR PENK PEX3 PEX5L PGD PHF14 PHKG2 PHLDA1 PHYHIPL PIGL PKM
PLA2G4C PLBD2 PLEKHF1 PLEKHH3 PLEKHM3 PLPBP PLXNB1 PMPCA PMS2 PNMA2 PODXL2 POFUT1 POLR1H POLR2L POLR3A POLR3D POLR3E POR POU3F1 POU4F2 POU4F3 PPFIA3 PPM1E PPM1L PPM1N
PPME1 PPP1CB PPP1R7 PRDX3 PRG3 PRLHR PRMT7 PRMT8 PRPSAP2 PRSS45P PRUNE2 PSD PSMB7 PSMD3 PTPRN PTPRN2 PTPRR PTPRT PUS3 PXT1 QSOX2 QTRT1 RAB10 RAB11FIP4 RAB37
RAB39A RAB3C RABGAP1 RABGGTA RAMP2 RARRES2 RARS1 RBKS RBM12 RBM45 RBMS1 RBX1 RCC1 RELL2 RESP18 REST RFX4 RGL4 RGS5 RGS7 RIC3 RIMKLA RIMS2 RNF114 RNF13
RNF149 RNF213 RNF43 ROBO3 RPH3A RPL10A RPL12 RPL13 RPL13A RPL13AP5 RPL26 RPL28 RPL3 RPL35 RPL37 RPL37A RPL38 RPL5 RPLP0 RPLP1 RPLP2 RPS11 RPS14 RPS2 RPS21
RPS27 RPS29 RPS3A RPS6 RPS6KB1 RPS7 RPTOR RPUSD4 RSL1D1 RTN2 RTN4R RUNDC3A RXFP3 SACK1D SARDH SARM1 SC5D SCAMP5 SCAP SCG2 SCG3 SCGN SCHIP1 SCN1A SCN2A
SCN3B SCNM1 SCRT1 SCRT2 SDSL SEC11C SEC14L5 SEPHS1 SERPINA10 SERPIND1 SERTAD1 SEZ6 SEZ6L SEZ6L2 SF1 SF3B3 SIRAL1 SKOR1 SLC12A5 SLC17A6 SLC1A5 SLC25A13 SLC25A3 SLC26A1 SLC26A4
SLC30A6 SLC35F1 SLC35F4 SLC35G2 SLC38A12 SLC39A3 SLC39A9 SLC45A4 SLC5A1 SLC5A9 SLC68A1 SLC6A5 SLC7A14 SLC7A5P2 SLC8A2 SLCO1C1 SLIRP SLITRK1 SMAD6 SMARCD2 SMPD3 SNAP25 SNHG1 SNHG11 SNHG12
SNHG3 SNHG7 SNHG8 SNORD88A SNORD88B SNRPB SNTG1 SNX1 SNX5 SOAT2 SOX9 SP3 SPAG9 SPIRE2 SPRY1 SQLE SREBF2 SRFBP1 SRP72 SRPK1 SRRD SRRM3 SRRM4 SRSF6 SST
ST8SIA3 STMN2 STMN3 STXBP5L SUV39H2 SVOP SYN1 SYNDIG1L SYNJ1 SYP SYT14 SYT4 SYT5 SYT6 TAB1 TACO1 TAF5 TAOK1 TAOK3 TBC1D30 TFDP1 TGFBR2 TGM5 THSD1P1 TIA1
TIGD3 TINF2 TK1 TKT TLCD3B TM9SF1 TMBIM6 TMED2 TMEM101 TMEM121B TMEM145 TMEM151A TMEM151B TMEM169 TMEM179 TMEM181 TMEM196 TMEM198 TMEM229A TMEM41B TMEM43 TMEM69 TMTC1 TNFAIP2 TNFRSF14
TNR TOP3B TPH2 TRIAP1 TRIB1 TRIM25 TRIM4 TRIM67 TRIM9 TRMT61A TRPC7 TRPV1 TRUB1 TSEN54 TSFM TTC31 TTC9B TTI1 TTLL11 TUBA1C TUBB2A TUBGCP4 TUFT1 TUT1 TXNDC9
UBE2D1 UBE3B UBFD1 UBOX5 UCN UIMC1 UNC13A UNC45A UNC80 UQCRH USP18 USP30 VASN VEGFA VGF VIL1 VIP VIRMA VPS25 VSIG10L VSTM2A VSTM2L VSX1 VTI1A VTRNA1-1
VTRNA1-2 VTRNA1-3 VWC2L WASF2 WASH5P WASH7P WASHC2A WASHC2C WASHC2EP WDR24 WDR33 WDR43 XKR4 XKR7 XRN1 YIF1A YPEL3 ZBED11 ZC3H10 ZC3H15 ZDHHC8BP ZG16B ZMAT2 ZMYND8 ZNF124
ZNF197 ZNF207 ZNF23 ZNF326 ZNF440 ZNF503 ZNF564 ZNF579 ZNF629 ZNF688 ZNF689 ZNF700 ZNF76 ZNF768 ZNF771 ZNF79 ZSCAN29 ZSCAN4 ZSWIM5 ZSWIM7 ZSWIM8

Experiment (factor, cell type, genome): REST HEPG2 HG19
